PMC2952128__F4
Homo sapiens, Harmonizome dataset PFOCR Pathway Figure Associations 2024

Functional gene networks identified using IPA from differentially expressed genes between control and 300 nM reversine-treated annulus fibrosus cells (Pathway Figure Optical Character Recognition, )

Study: PMC2952128
Link: https://pfocr.wikipathways.org/figures/PMC2952128__F4.html
Set type: pathway
Association: protein-pathway associations extracted from figures in published literature
Measurement: association by literature curation

Genes (21):
AHNAK, BMI1, BTG2, CAPG, CD55, CKAP2, CNN1, DNAJB4, ITGA6, KIF4A, KRT20, NCAPD2, NCAPH, ORM2, PAX7, TLL1, TNFSF18, TP53, TPX2, TTC14, VPS33A
